Organism: Homo sapiens
Source: Harmonizome dataset InterPro Predicted Protein Domain Annotations
Set type: protein domain
Association: protein-protein domain associations by sequence similarity to domain signatures
Measurement: association by computational motif search

Genes (7):
AWAT2, AWAT1, MOGAT2, MOGAT1, DGAT2, MOGAT3, DGAT2L6

Set: Diacylglycerol acyltransferase
Link: https://www.ebi.ac.uk/interpro/entry/IPR007130
